endoplasmic reticulum quality control compartment (GO:0044322)
Mus musculus, miEAA, GO Annotations indirect mature

microRNAs (27):
- mmu-miR-758-3p
- mmu-miR-149-5p
- mmu-miR-129-5p
- mmu-miR-34b-3p
- mmu-miR-666-3p
- mmu-miR-455-5p
- mmu-miR-374c-5p
- mmu-miR-369-3p
- mmu-miR-3473a
- mmu-miR-698-3p
- mmu-miR-33-5p
- mmu-miR-34b-5p
- mmu-miR-217-5p
- mmu-miR-882
- mmu-miR-324-3p
- mmu-miR-450b-5p
- mmu-miR-741-3p
- mmu-miR-340-5p
- mmu-miR-124-3p
- mmu-miR-136-5p
- mmu-miR-24-3p
- mmu-miR-185-5p
- mmu-miR-509-5p
- mmu-miR-1896
- mmu-miR-880-3p
- mmu-miR-717
- mmu-let-7b-5p
